SIN3A (SIN3 transcription regulator family member A) (part 8 of 8)
Homo sapiens, GTRD 20.06

Method: at least one ChIP-seq meta-cluster of the factor in the promoter, -1000 to +100 bp from the transcription start site

Bound genes, continued:
SYNRG, HAS2-AS1, HEXB, ENSG00000224616, CDH11, NBR1, RAB28, MED8, NACC1, ENSG00000164393, TRIP11, MYO9A-AS1, CREG1, FALEC, UPRT, C18orf54, METTL9, NRN1, CYP26B1, ENSG00000125695, FBXO3, WNT2B, ABCC4, NHERF2, AKAP2,
MMRN1, SCNN1A, AC012513.1, ENSG00000281808, AL135905.1, PFAS, DCTN4, AC135050.3, PSMB10, NOVA1, IK, TONSL, RABGGTA, ENSG00000257920, ENSG00000249599, RAB37, LMBRD2, GSK3B, HNRNPA1, KLHL6, RARA, CPNE7, AC022154.1, CIMIP2C, STIM2-AS1,
ENSG00000224093, C3orf38, RTEL1, ENSG00000274647, ARHGAP4, CLCN3, ENSG00000268364, SNORD58A, P4HTM, LINC02843, AC007250.1, BCAS4, ETFB, ENSG00000258017, EEF1AKMT2, AC092757.3, ENSG00000261348, PPP2CA, TMEM156, CCDC200, PRMT7, ENSG00000229431, IL16, ENSG00000270896, ZNF271P,
JAG1, IPO11, RNF103, FSD1, CDRT15P3, UQCC1, TMEM98, ENSG00000268784, RNU6-873P, ALDH3A1, COX4I1, SLC16A3, NUCKS1, SLC25A23, DDX5, CRYGC, ZNF696, PLAT, PPP1R26-AS1, AC015795.1, PPP6R2, TMCC1, WDR37, PSMD14, AC015917.2,
ENSG00000229989, ZNF608, ELAVL3, HS3ST3B1, PLCD1, KCNS2, ZNF749, MIR759, MAP2K1, ENSG00000225762, COTL1, SLC15A3, AP000781.1, ZNF808, ENSG00000272476, LOC105377858, TMEM126A, ENSG00000283332, PRPF38B, CCND3, TRIM11, SPATA1, MIR4783, AGTRAP, CCDC150,
ATN1, RNA5SP373, FAS, AL117378.1, FMR1-AS1, TTC13, LRRC34, RNU4-2, STK17A, MIR6815, COG8, LOC124905092, CMTM3, RN7SL328P, GTPBP3, ENSG00000267168, AC013565.3, ENSG00000259066, TMEM185A, ENSG00000258325, RPL37A-DT, ASF1B, ENSG00000253258, EIF2B2, ZNF442,
PPIG, SLC25A36, ISL1-DT, RALA, KIAA1143, ANKRD34A, ITPR3, AC025442.1, DAP3, RMP24, ENSG00000260007, ENSG00000213061, POSTN, KCNK1, ENSG00000228404, PPARGC1B, ENSG00000219487, CAMSAP2, AP003555.1, PRELID2, AC093249.2, ENSG00000196826, ASB6, AC123905.1, SUCO,
TMEM198, AC100863.1, ENSG00000236065, FAM50A, ENSG00000256035, PELO-AS1, DLG5, RDH5, ENSG00000260475, LINC00970, BAIAP3, ZNF800, ENSG00000204584, GLRA2, MROH8, PHF12, MYOZ3, NDUFC1, RNU6-938P, CDCA8, LINC00467, CDON, RHBDD1, PHKA2, ARL6IP6,
CDKN1C, MAPK8IP1, PPAN-P2RY11, RIPK1, PSME2P5, HMGN3, RNA5SP199, CPPED1, RESP18, ENSG00000261215, ENSG00000259827, ENSG00000282995, CFAP53, TREX1, ABTB1, ENSG00000253603, BRD4, VPS53, CTBP2, SLC19A2, LINC01116, NR1H3, MRPS18B, MTMR10, CLGN,
ISOC2, MGRN1, ADGRL1, ORMDL3, CSHL1, ENSG00000226944, UBTD1, DNAJB6P4, ZNF473, HJV, SMIM13, ZNF440, ERGIC2, ARPC4-TTLL3, RPP38, LINC00847, ENSG00000269806, PUM2, ENSG00000256982, HOXB7, THAP4, TRABD, ANKRD13B, ZNF764, NBPF12,
UFL1, THADA, USF1, ENSG00000244627, PRMT3, FEM1A, RTF1, LOC100420057, TAF5L, ZMYM1, EHBP1L1, RELT, ENSG00000283580, LAT2, ENSG00000229919, ENSG00000139323, HS6ST1, RAB3GAP2, ENSG00000228485, WASHC3, ENSG00000226859, C10orf88, ELANE, POMZP3, ADAMTS9-AS1,
TTLL13, SDK1, FOXO3, LINC01623, RNA5SP152, CAB39, PRPF38A, LINC01607, AKAIN1, LSM4, RAC1, PRKCE, SPTSSB, RTEL1-TNFRSF6B, MALRD1, SLC39A11, TMED3, ENSG00000229440, ENSG00000241825, TLCD3A, AC025031.4, S100A12, TMEM223, ZNF557, ENSG00000200084,
HMGN1P9, CTSH, RNF139, SUCLG2-DT, ETNK2, TMEM35B, MAP3K10, PTBP3, KISS1, ENSG00000267340, AC040904.1, AC012306.2, MST1R, PCLAF, ENSG00000267265, UTP3, AC004147.5, TRBV26OR9-2, ENSG00000281348, DHRS4, ENSG00000250938, AC144831.1, AL450344.3, PPP1R35, PHF14,
WWC2-AS2, IMPG1, DOCK7, XRCC3, G0S2, MIR550B2, TPCN1, ENSG00000225194, ENSG00000258244, ENSG00000245468, PRR4, LINC03009, ENSG00000249407, ZNF597, VPS29, GMPPA, VPS13B, P3H2, MIR4734, VPS72, RPL32P3, PYROXD2, COL28A1, IL40, DPY30,
DPYSL5, KIAA0319, TAP1, PPRC1, LINC02759, COPS6, AC093496.1, UBE2F-SCLY, ENSG00000259059, GRIK4, AC017104.3, MIR153-1, RANGRF, NEK1, BPGM, ENSG00000260806, AL137856.1, ARHGEF40, IGF1R, FAM131A, CNDP2, SLC25A22, STX8, CTU1, ENSG00000269961,
ENSG00000276991, HEATR5B, LRRC8C, PDCD7, MRPL9, FUNDC1, TSC22D2, PLRG1, LOXHD1, ALDH3A2, AL139317.3, B3GAT1-DT, CCDC184, AKAP9, AC010336.1, ZNF449, TRIO, ARMCX6, ETV2, ACSL4, CEP55, ATP9A, SYVN1, CYP11A1, ZFP64,
AC002094.2, TSPYL6, BTN3A1, ENSG00000249773, CSF1, ANKS1A, SOCS1, ASB1, LINC00471, RAET1G, GRPR, PARVA, HSPB9, ENSG00000213411, HMGA2-AS1, IP6K1, AC010223.1, DSCR8, C11orf98, LOC107985792, SHC3, MBD1, FO704657.1, PYHIN1, KCNJ13,
FSTL5-AS1, KLF16, LINC02371, LONP1, C5orf34, SELPLG, ZNF491, CPSF7, DENND4C, MEGF6, RELB, DIS3, TCF25, TOLLIP, LENG8, LOC100506405, GAS7, LOC100133316, AC004839.2, RNPS1, NARS1, VTRNA1-1, IL3RA, AC006449.2, ENSG00000264575,
BTN2A3P, SLC7A6OS, TMEM125, POMT1, FOS, ENSG00000232742, GINS1, RPS12P2, NSMCE4A, RNA5SP250, AC246787.2, LY6S-AS1, BTBD9, ENSG00000260156, PRCD, MTND3P8, ZNF492, DDX3X, UBXN7, POMP, ARK2N, PRSS35, NR1H2, AC093904.1, CAP2,
STX18, CWC22, NOX4, ENSG00000226987, CEPT1, MARK4, CCDC74B, FIRRM, CHEK1, ATP1A3, PPP4R2, BLOC1S3, ENSG00000260219, SLC4A11, DSTN, GPR26, ZNF589, LRATD2, ARHGEF25, CMAS, XRCC1, AC087289.2, ADAMTS15, AC062039.1, RNVU1-26,
RPS5, CHRM1-AS1, ENSG00000278334, WWC3, ANKRD34C-AS1, RNF128, SNHG11, RPS16P8, DNAL4, ENSG00000280987, CEP120, ZFPM1, LINC00513, ENSG00000225506, WARS2-AS1, SMURF2, PAPSS2, TIMCC, DLX4, LOC124904115, MIR301B, FGFR4, FGF18, ENSG00000250455, AC005906.2,
ATP5IF1, PTPN18, ENSG00000229946, ENSG00000232212, AC073655.1, AP001267.2, SMASR, SUPT7L, ACLY, GPS2, MEAK7, ZNF684, CYC1, HMGCLL1, ENSG00000203706, GNL2, FUT2, PDIK1L, PGM5P2, NCBP2L, TXNDC2, ENSG00000273844, AAR2, HOXA5, MMP25,
IFI27L2, CBR4, MADCAM1, TM4SF19, COL1A1, POLD2, LOC101928893, PNPLA4, ZBED5-AS1, GSTM4, TXNDC12, CTPS2, MIR3189, KLHDC7A, UNC5B, AC006262.3, CDCA7L, DNAAF19, WAC, RN7SL657P, ENSG00000261574, MYZAP, RBX1, SLC7A6, ENSG00000223884,
AC100778.3, MARVELD2, ANKMY2, OPLAH, CST3, AC011468.5, CFAP206, CUL4A, SLC17A7, MCM3, AC099343.2, MIEN1, EPB41L4B, LHFPL2, DAB1, C19orf44, TPI1, AC006141.1, ENSG00000224312, AKAP1-DT, TP53, RSPH1-DT, SLC4A2, TNS1-AS1, LOC102723834,
AL592494.2, ENSG00000214900, ZNF644, QKI, CERS1, LPCAT1, SEMA3C, SEPTIN11, DOK4, JRKL, JUNB, VEZTP1, SYT9, ENSG00000231409, RPL7, WFDC5, SOX15, LHX9, PSMB9, ENSG00000283310, MAP3K13, GOLGA2, NCEH1, IKBKG, LOC105372295,
ENSG00000228274, ENSG00000179082, MIR4665, AL357140.2, KCNH1, SDR42E1, OVCA2, ENSG00000264668, ENSG00000224471, NEURL4, SHOC2, HENMT1, THAP7-AS1, TMEM38A, DCAF17, ENSG00000268193, BCL10, RPA2, LILRP2, THAP12, ZC3H11A, ZNF596, AC008572.1, CLBA1, STRADB,
RNVU1-18, SLC6A1, RN7SL645P, FARSA, UGT8, DUSP28, ENSG00000246250, MIR142HG, CREBRF, DDIT3, C20orf141, BRK1, ENSG00000271888, LPGAT1-AS1, NEU4, PIGK, INMT, HEATR3, CEP41, NEDD8-MDP1, ALG10, LOC101929305, TCOF1, AL365356.4, DISP2,
ENSG00000256984, FNDC3B, RTL8C, ENSG00000254453, ENSG00000243016, SYNJ2BP-COX16, SERGEF, AC245014.1, AP003064.2, RPF1, TUBD1, DCTD, MIR3672, RAG1, HSPA6, LINC01751, CAMK2A, CNTNAP1, MAN2C1, LOC105370670, SELENOO, EMC1, CFAP73, PTPRF, DNAJC11,
RNVU1-24, ENSG00000233511, PAIP1, CNPPD1, RNU1-5P, ENSG00000260352, TXNDC5, ETV1, TPRG1, FEZF1-AS1, DENND4B, NOSTRIN, PNPLA2, ZNF18, CALCRL, COX8A, NDRG1, HMGB3, RNF138, PLK3, AC009093.4, RPS16P2, GLTP, DNAI7, FANCA,
ITPR1-DT, RPS15, CHGA, ARSJ, ENSG00000283693, AC015849.2, RNF185, AGRN, TRMT61B, ENSG00000271857, NDUFB4, CASTOR2, KANSL3, MYL6B, NUP155, ENSG00000257730, DNAJC3-DT, VWF, MIR4482, RELN, ENSG00000236068, DGCR6L, HCN3, ENSG00000253385, RRAGD,
DCUN1D4, LRR1, TNS2, EDC4, BMP5, BTRC, NAMPT-AS1, AC100871.2, CPSF3, ENSG00000260274, RPUSD4, DIAPH1, RBPJ, NHSL3, SLC8A1, PDCL3, VWCE, ENSG00000269014, ENSG00000255207, ENSG00000256721, LOC124905119, NCS1, LOC105372143, AC004257.1, PSPH,
ENSG00000279063, SUN5, STRBP, GPR150, WDFY4, CEP170B, MAST4, WDR43, PMS2P4, MAGEF1, PRR19, ENSG00000279015, DLAT, ARMC3, PRODH2, PDE7B-AS1, ALS2, SPRY1, ENSG00000273340, SMURF1, ESR1, AC114956.1, PARP16, ATCAY, ADNP-AS1,
RAD1, EIF3L, CORO2B, ZNF250, ZNF470, ZNF48, LDAH, PEX11G, AL157813.1, LRRFIP1, KLF14, DECR2, CCDC86P2, LIF, HSBP1, POLE3, NDUFA12, HMGN5, AC006157.1, KCNJ1, RAB39A, ENSG00000259692, AC087388.1, OST4, NHS,
LOC124901405, APOOL, LINC02210, AC243571.2, RNA5SP274, SLC60A1, GALNT14, ELAVL1, CSRNP1, RNF13, RPS20P25, PIGX, PDGFRA, HERPUD2, AP001619.1, MAGEE1, AL031280.1, LRPAP1, EIF3H, ENSG00000245156, A2M-AS1, DYNC2I1, POP7, NEURL1, RBM3,
PHB1, SNORA63, KCTD15, ITSN1, CHKA, GUSBP11, TRDMT1, SYK, AL591684.1, TPP2, OLFML2B, DARS1, P3H2-AS1, RBAK, CNPY3, RNU6-768P, KLHL36, LINC02569, AC020978.7, RN7SL160P, RFX2, B3GNT9, RDH13, MPHOSPH6, ENSG00000279243,
ENSG00000183122, MTCH1, MIR135B, EIF4EBP3, AFMID, NCOR1, AC120498.9, TUBB2B, ENSG00000280046, ENSG00000269473, LINC03007, ENSG00000259372, ENSG00000279082, AC139149.1, PKD2, MLYCD, MTARC1, SLC23A2, UBE2DNL, CYP2U1, ENSG00000272086, ELP3, ANKRD36B, CAPZA1, CALHM5,
GPR107, SPP1, ADD2, AC015631.1, PAPLN, CLEC11A, KBTBD11, PCNX4, SNORA57, GAB3, ARHGAP11B-DT, QPRT, TTC7B, GADD45G, LINC01781, TRIM47, ZNF668, TENT5C-DT, TRIM46, FN3KRP, PPIL4, ENSG00000227540, PRKCQ-AS1, IFNGR1, SH3KBP1,
COX11, RAB40C, F2, AAGAB, ITFG2, TARDBPP2, CDC42BPA, GPC1, NOD1, ACTR3C, PROSER2-AS1, ENSG00000259317, MSANTD3, TOM1L1, PSMB1, RPL9P22, AC012150.1, MIR22HG, PLGRKT, ENSG00000267750, GAB2, CBX3, LOC124900304, RBM33-DT, PGBD4,
UNKL-AS1, LINC00640, LINC02898, NELL2, ENSG00000226604, VAT1L, RABEP1, FHIP2B, E2F8, RABGAP1L, AC125611.3, CD6, INF2, RNU6-998P, ENSG00000255369, ICAM5, ZNF333, MET, RANBP2, CHURC1, ENSG00000280300, STAG1-DT, B4GALT7, PGM1, SCN3A,
RNU6-208P, LOC100533667, NEO1, DHX29, WDHD1, ENSG00000204904, TRBJ2-6, ENSG00000237753, CFAP161, OSBPL9, ENSG00000255568, NCOA3, NIBAN3, MRM2, GRM1, ETFRF1, STMN1, WAPL-DT, SAXO4, RAB10, GNG12, PTDSS1, MIR324, AC008738.1, GRHPR,
LARP6, SMG7, FREY1, NUP42, ENSG00000212572, HEY1, CREB3, SEPTIN6, RNU5A-1, ENSG00000260774, CYRIB, MAP7D3, DNAJC3, AC242426.2, RPL23AP8, SYNPO2, A1CF, CDHR2, DHFR, NPRL2, LOC124900400, RNU7-11P, IRAK4, LMNTD1, ZNF784,
ZFYVE16, NKD1, ILKAP, AL031665.2, ANAPC15, ATP23, H4C12, DRC9, ZNF224, PRKCB, AC011595.2, C15orf40, PRRC2A, ENSG00000279447, OARD1, MIR328, RPS19, AGPAT5, ENSG00000240063, CHAC1, ENSG00000213073, RNU1-1, BEX2, CEACAMP1, SNRPA,
ST20, ENSG00000283328, ENSG00000253893, AC009961.1, TP53I3, ZMYM6, ENSG00000251357, WRNIP1, ENSG00000232504, AL359397.1, CRLS1, GPR78, DTX3, RRAS2, ENSG00000244283, P4HA2, SLC25A5-AS1, PARD6B, HEPH, PJVK, UFSP2, LOC105377329, KIF3A, ENSG00000232848, TELO2,
USP18, DERA, KTN1-AS1, HTR1B, NADSYN1, SNRNP200, TMOD1, ENSG00000250031, MAD2L1, CEP57, BLNK, KDM4A, TULP4, TMEM69, CALU, PHF10, AC074032.1, ANKLE2, RDM1P5, TUBB3, AP001412.1, ZNF512B, ATXN7L3B, ENSG00000272896, FKBP1B,
RERG, SLC26A8, ZNF487, ZNF256, ZFAS1, ACACA, LOC100419847, AC109597.2, CPNE1, SCUBE3, AC040934.1, AIG1, USP40, SYTL1, AC055811.3, RNU6-243P, ENSG00000196295, AC104564.2, PLEKHO2, NFE4, PRKG2-AS1, TOE1, PGK2, ENSG00000252787, AUNIP,
CD9, ENSG00000178556, SKIL, ENSG00000254979, HMGB1P50, LHFPL6, ENSG00000255198, ZNF611, GSK3B-DT, AC007308.1, TDP1, AC024559.1, RPS13, ATP6V0CP3, AC084083.1, NOMO2, GNAZ, SNORD88C, SNX7, SLC66A1LP, MAB21L3, KCNQ4, BCAT2, SLC25A11, SLC25A35,
MMP14, ENSG00000230630, ENSG00000233225, ENSG00000280311, RN7SL521P, BCAS3, WDR91, SLIRP, ENSG00000258790, COX7B, MKRN7P, ZNF816-ZNF321P, DTX2, MMRN2, EEPD1, IQSEC3, CCNYL2, RN7SL525P, ENSG00000253217, RPL18, SEPTIN5, RNU6-1254P, TRMT112, NSUN5, GLB1L,
ZNF239, AC064836.3, BATF, TBC1D25, CTNNBL1, MREG, SLC15A4, TMEM65, ENSG00000237436, MKKS, ZNF674-AS1, AC233280.1, MRPL39, SAMD11, SCARNA2, OR8B4, AC067930.1, DYNLRB2, COX15, ENSG00000283619, PTGES3L-AARSD1, UBE2Q2P11, CDKL2, H2BC1, CALM3,
ARHGEF19, ANP32B, ANXA2R, AC005837.4, FOXP4, DNAJC17, LINC00112, UBR5, AC010761.5, COA7, OLFML2A, ABHD17A, RBM23, AC092666.1, VPS28, KCTD6, TRAPPC6A, AKNAD1, VSTM2L, ENSG00000257135, DEFB110, AC093424.1, NACAD, SLC25A29, IPO5,
PALMD, CCDC88B, AC092687.2, RAD51-AS1, SEC22B, ENSG00000272762, ENSG00000279642, KCNJ4, PAPOLG, LRCH1, REG4, RN7SL210P, OCIAD1, AKR7A2, H3C12, EHD2, ARHGAP29-AS1, ZNF473-AS1, CYBA, UBE3D, ENC1, ZNF613, GNRHR2, ORC3, DNAH14,
ENSG00000255267, DCTN3, MIR550B1, LOC101927020, IFTAP, CFAP100, AKIRIN1, AKAP8L, CLINT1, PCBP1-AS1, AP001267.4, RPL28, SEPTIN2, TRIP6, HYDIN, FBF1, DLGAP4, DGKZ, YPEL4, EXOSC8P1, AL360012.1, DNAH11, SNAPC1, BCAN-AS2, GIPC2,
ENSG00000254760, ENSG00000252139, ENSG00000278888, C1QTNF6, NKX3-1, MIR99B, ENSG00000122043, ENSG00000259155, ALMS1, AC010997.3, RTN4IP1, AC007663.3, UFD1, RSPRY1, ENSG00000235790, IL18R1, IRF2BP1, KRTAP10-9, KRT8, NCOA2, ARPIN, IFT122, ST6GALNAC6, EIF4G3, DLD,
FAM86B2, KDM6B, SNORC, RNF170, STMP1, MIR188, CHFR, CAAP1, MIS18BP1, SNORD17, RNU7-164P, SNORD26, DR1, LINC00052, CENPB, ENSG00000239899, MTCO1P27, PRKCQ, AC125257.1, RPL17-C18orf32, NT5C3B, WDR26, KAT6B, AL080276.2, TLE1-DT,
MEGF8, CHCHD2, ELL3, CFAP20, MTCO2P27, MLH1, TSPO, SYMPK, MIR3661, PTK2B, MIR219A1, CXADR, POLL, TRIM4, EFNA1, MYBPC1, CDK17, AC106858.1, RN7SL446P, CPQ, ADGRB2, IGFLR1, KDF1, ENSG00000256346, CELSR3,
FSTL3, ENSG00000259236, LOC100506235, NDUFS3, LINC02608, TRAF2, NDFIP2, SEC11A, TRAP1, CCNJ, GVQW3, PWWP3A, KCNH7, QTMAN, RNU6-409P, AC022395.1, HTATIP2, ENSG00000274310, TTC38, AC100793.2, ZNF550, LDHD, ZBTB38, LYST, DPP3,
BBC3, GNAT1, PSMF1, YAP1-DT, GMFB, RPS25, SNRPA1, LIMD1, ENSG00000279093, FMC1-LUC7L2, ENSG00000225478, IFI30, ACSS2, LINC00607, ENSG00000273654, ENSG00000223791, MTG2, TMEM178A, AC020917.2, ADAP1, ENSG00000260537, AC092422.1, SMTN, MIR4661, KIF3C,
RPS26, MCM2, SH2D7, RAB3IP, AC005736.2, HDAC10, SLC24A1, FAM86B1, C6orf141, GJA3, IRF7, HSD3B7, BDP1, ENSG00000228174, QRSL1, ENSG00000100101, ZNF444, ENSG00000253553, FOXN3, AC022098.4, POLR3B, AC009522.1, TMCC3, PIGS, SQLE-DT,
DBR1, AC015813.1, ENSG00000231154, SLC43A1, ENSG00000279299, RTL10, SMC1A, SLC45A3, ENSG00000257645, MIR3926-2, GP1BB, ENSG00000277444, ANKRD36, ZDHHC3, TRBV5-7, FKBP11, ENSG00000237637, ZFP30, KAT2B, LINC02518, MLEC, ALDOA, PPP1R12A-AS1, AL162497.1, RNVU1-6,
PRH1-PRR4, RBM14-RBM4, UGGT1, TRAIP, DUSP6, TNS4, IDI1, CACNA2D1, RNU6-1236P, SPEG, WEE2P1, TAX1BP1-AS1, EXTL3, SQSTM1, ZNF737, INO80D, ANKRD27, BANK1, TFRC, ZNF775-AS1, SCMH1-DT, SLC12A8, NAMPT, AL442128.2, ENSG00000272969,
ENSG00000254518, ENSG00000283411, APC2, ENSG00000237977, ZFP36, WBP4, HCG15, ZC3H12A, PLEKHA5, ZNF609, CCNT1, PARD3, ENSG00000271894, KCNIP2-AS1, GARS1, ENSG00000280571, MIF4GD-DT, AL590714.1, PLEKHM1, TMEM151A, BAG4, GSX1, TRAPPC10, NPVF, TM6SF1,
RBMX, SPPL3, DPEP1, ADAMTS4, MIR199A1, PHLDB2, ENSG00000270281, ENSG00000280331, RPL5P4, PCDH9, PPP1R12B, DGAT2L7P, ENSG00000234699, KCNIP2, GAB1, TENM3, FCGRT, AHCTF1, RNU6-81P, DZIP1, FERRY3, ENSG00000258728, H6PD, ATRN, ENSG00000227615,
AC008957.3, CDC42BPB, PROSER2, ENSG00000204196, CDC23, GDF15, MAP3K6, MIR3939, IGLV1-44, PIM2, ARL2BP, UBR7, RPL23AP5, CFAP74, TIMM9, GDE1, LINC03008, ENSG00000244619, SNORD93, LINC02579, ILRUN, TXNDC11, ENSG00000283224, MSC, CYTH4,
MIR8073, MTX2, HYKK, ENSG00000235325, LOC642361, TRBV13, DZIP3, DRG2, SMIM10, AC145285.6, MTCO3P17, RASGRP1, TCEAL8, ENSG00000216906, MINAR1, ENSG00000270673, WDR76, GNG7, MNT, CAMK2D, ADAMTSL1, SDHAP2, MIR1208, RNU6-545P, MIR6829,
PRR14, IQCH, SGO1, TFEB, NBPF3, AC011601.1, HTATSF1, TRMT10B, RNU6-905P, AC129492.2, NPHP3-ACAD11, INTS6-AS1, ENSG00000260669, AL158835.2, MIR5695, NOS1AP, FADS3, HEXIM2, FCGR2A, TCEA2, CBX4, ENSG00000234624, VASN, KCNC1, MAPK15,
FAM181A, PRPSAP2, HAT1, ENSG00000257341, SDAD1P1, PTPN22, COX7A1, BX284668.6, FRG1HP, ENSG00000269516, TCTN3, RHEB, ANKRD42-DT, TMEM114, LYSMD3, DVL2, TMEM41B, FCHO2, HLX-AS1, F2RL1, CDH15, DUSP22, ZNF554, GNL1, CCP110,
AL355075.4, FEM1C, C17orf75, BLM, ECE2, ZNF793, KPNA5, GGA2, ENSG00000259171, ENSG00000237945, ZNF346, AC006017.1, FUT9, NPAS3, AC242426.3, MTUS1, PABPN1, SHROOM3, RNU2-8P, AC087477.5, PPM1A, LOC124900524, RACGAP1, DNAAF6, COMMD4,
MIR9-1HG, MTND3P25, COQ8B, ZNF226, RCC1L, ENSG00000197912, SLC44A2, KIRREL3-AS3, ZNF394, TTC6, MICU2, HCFC1-AS1, AL691420.1, KCNJ2, MINDY4, BMPR1B, RGSL1, GADD45B, DAG1, AOX1, RNFT2, ZNF35, ACAP2, ADGRG2, ENSG00000256007,
IKBIP, SACM1L, NDST3, GPR157, MCOLN1, ZNF292, TRAPPC5, RNF216P1, MIR3178, RNFT1-DT, SNX30-DT, KHDRBS3, AP000350.5, KRTAP5-8, DAW1, ENSG00000234142, ENSG00000267751, CFAP70, ENSG00000227482, CLK1, TMLHE, APOA5, SFTPA1, RABGGTB, ZBTB7C,
ENSG00000252719, CYTH3, ENSG00000259269, ENSG00000259334, SNHG26, ENSG00000279692, FOXQ1, ARIH2OS, DNAJC8, FBRS, ENSG00000214283, CES4A, LOC105376034, RPGRIP1L, MARCHF10-DT, RPTOR, PROX1, FAM107A, BTBD2, MAPK6-DT, AC006058.3, ENSG00000253178, GYG2, SCUBE1, PKD1L2,
MORN3, DKK2-AS2, PDE11A, PXDN, BCKDHB, GZF1, ENSG00000265743, MBL1P, MSN, AL445685.1, DKC1, SHCBP1, MIR4262, GPC1-AS1, MIR3913-1, PTH2R, SLC2A13, AGR3, CCS, SLC25A43, EOLA2-DT, MIR5700, ME3, SLC39A9, LRRN1,
SEL1L, BRCA1, MBD3L1, XRN1, ENSG00000213707, RN7SL3, UST, APOL4, GDPD2, CPSF6, GLT8D1, TBC1D10A, RNU5E-6P, MIR6788, TMEM161A, ENSG00000230866, PPFIBP1, UQCRFS1-DT, ADIPOR2, PRSS23, TUBB6, LRRC37B, ACYP2, SNHG17, KDSR,
GGCTP1, LINC01090, ZNF619, GRM7, SEZ6, AASDHPPT, EPS8, POGLUT2, LINC00957, RPRD1A, ARV1, AC005696.1, AC051619.6, PDXDC2P-NPIPB14P, HRAS, IMP3, COG5, UCN, ENSG00000272145, TRBJ1-5, FGF2, RMST, RRP9, SMARCA2, MTND5P1,
GPR135, SSBP1, AMD1, SRGAP2B, ADD1, RBMX2P1, CACNA1D, SS18L2, MMUT, CEP164, ENSG00000254791, CCNK, UBALD2, UQCRH, ENSG00000229466, GMPR2, RMND5A, SLX4, PSME3, LINC02762, ATP2B1, ENSG00000279407, LRRC41, PHYHIPL, ENSG00000279744,
HSD17B1, TCEANC2, USP20, LINC00877, MFSD1, TNPO1, ANKRD23, FBXL6, LSM3, TCIRG1, SCUBE1-AS1, GAS6-DT, DLG3, HNRNPUL2-BSCL2, G2E3, SNORD58B, CAPN5, AL109614.1, ACER3, SPIN4, RN7SL105P, AC010504.1, RPL36AP27, EHMT2-AS1, CFAP300,
CRYBA2, KLK10, LRRC10B, MRPL43, H2BC21, GRIN1, ENSG00000279881, ENSG00000256407, MYC, RPP21, MRNIP, CLDN14-AS1, TMEM14A, LOC389199, LOC105370024, RAB11B, AL162595.2, LGALS3BP, CDC42, UTP4, CCDC102A, LOC124903255, NOTCH2NLA, DHX35, ENSG00000232903,
TSPAN13, APLN, GLIDR, FOSL2-AS1, SRFBP1, AC134682.1, FAM227A, ARLN, LONP2, TPMT, CNOT10, VTN, KLHL25, ZNRF3, TIGIT, CHMP3, DNAJC28, POLR3D, ZBTB8B, EIF3K, ENSG00000228275, GCNT4, BNIP3, MCUR1, P2RX6,
AC008667.3, RNF103-CHMP3, GJC3, LOC124906209, IBTK, SEC23A-AS1, EIF4H, ENSG00000279576, RNA5SP266, DPY19L1, FAM221B, AC069133.1, RNU105C, AHRR, VMP1, FLOT1, DRAM1, SATB2, VLDLR-AS1, MIR4328, ENSG00000230146, ENSG00000234894, LINC00324, ATP5MG, ZSCAN21,
AK7, MARCHF7, MND1, IPO13, PIERCE2, PDLIM2, MRPS30-DT, LINC01104, MIR4526, PRIM1, CHRAC1, PSEN1, LOC100506474, MSI2, ENSG00000270024, RBM26, PLEKHM2, ENSG00000111671, CPEB2, IGLV1-51, ENSG00000279069, ENSG00000244300, ENSG00000250966, SLFN5, LMO2,
ENSG00000273812, CHRNB2, ZNF222, TXLNA, TMEM200C, GRID2, TBCEL, MAPK12, RASAL1, HLA-L, TBC1D1, E4F1, TMEM67, NUP85, ATG4A, GPR6, MFF, AL162574.1, LINC02256, TNFRSF21, LOC124903619, ENSG00000105889, MYO18A, CCDC174, AK2,
DNAJC24, AC104825.1, TTC32, MED12, ARHGAP15, P4HA3, SHOX2, ZSCAN31, HAUS8, RANGAP1, ANAPC5, NOMO3, HDX, ITGAM, MARCHF8, ENSG00000261485, ALDH6A1, ENSG00000278026, ENSG00000223935, FKRP, ENSG00000249271, RNU6-450P, RTP4, RIOX2, FHDC1,
AC103591.3, PTMS, HAGHL, ZNF670, ZNF726, METTL6, HIST1H3C, STX1B, MRPS34, SDHAF4, TAFAZZIN, AL157392.3, SACK1E, SLBP, WDR53, HSD17B6, XPNPEP3, ENSG00000259286, LRRC36, AC006238.1, CFAP77, ENSG00000261102, ALDOC, AL050403.2, TRABD-AS1,
AC131235.3, RNA5SP52, RBM48, IMPA2, RNF11, PUS10, VPS50, AC092634.4, LINC01152, GPHRB, MIR760, SLC26A1, ENSG00000225727, ENSG00000267561, PCED1B, C9, MAN2B1, BRPF3, AL513211.1, MIR6068, ZNF587, PPM1F, GNAI2, ALDH1A2, AL157400.4,
TAF11, ENSG00000249776, MRPL28, RIPK2, AL160035.1, CEP152, LOC100421343, AC079336.1, SLU7, ZMYM4-AS1, CD247, ENSG00000269110, GFOD3P, PSMA3, KIFC1, AC245884.8, ZNF845, STK33, HLA-A, MIR7977, ALB, CHERP, LINC01844, AC022613.2, ZNF582,
ENSG00000267375, AC243829.1, PAK5, RPL34, PRC1, SLC2A3, LOC124903629, TRIM39, ROBO4, ENSG00000262692, SPAG9, CHST12, MAPKBP1, MAGI1-IT1, CAD, RN7SL442P, THNSL1, ERRFI1, UBXN2B, CRYBG3, ARF1, ENSG00000270562, ENSG00000255400, ANAPC4, PEX19,
GRIA4, DNLZ, WDR5B, LINC02316, EXOSC8, AC091820.2, RASSF2, MCL1, ENSG00000248925, ENSG00000271361, PRKCZ-DT, CLASRP, GAPDHP26, AC010333.3, LOC124907890, LINC01450, WWP2, LOC107986277, TLR4, ENSG00000183663, FOXJ3, AC138393.3, TPBG, MOB3A, LNCOG,
CRLF1, COL6A5, HIF1A, KCNT2, KCTD13, NT5C2, SLIT2, NME1, RBM4, AP003419.3, ENSG00000282527, ENSG00000204670, USP36, ACOT2, SNORD125, MIF, TP53I11, ENSG00000228044, MORC2, TERF1, NOL4, SNORD49A, ATP9B, TMEM256, PPP4R4,
SNORA74D, COL13A1, RPS4XP14, SUMO2P13, F2RL3, ISG20, FAM193A, TMEM167A, CENPX, REXO5, KCNAB1, PFDN1, ENSG00000279161, RN7SKP167, LINC01508, TENT2, SUPT4H1, BDNF-AS, FXYD4, ALKBH5, VMA22, AP001350.1, COPZ2, IFITM2, AC021242.3,
MTMR9, AL049597.2, SNORD18B, LSM6, MIR4695, SEPTIN10, CDH2, NFIX, ENSG00000235088, ENSG00000266953, RUFY4, LOC124904812, CAPNS1, HLFP1, SCAMP5, NT5M, CCDC198, ZNHIT2, LINC02352, P3H4, ZNHIT1, HELB, CCNB2, LOC124902280, UNC50,
DYRK1A, SNORA71C, TMPRSS3, MZT2B, SLC27A2, AC010907.2, RAD21L1, APP-DT, NSFL1C, PPWD1, NLGN4Y, H2AC8, GMPR, PIANP, AC078846.1, TRIM65, ARSG, CAMKK2, IQUB, MYL12-AS1, VEZT, PDE8A, C17orf107, ENSG00000254860, MEFV,
GGA3, SNORA14B, UBTF, TADA2B, COXFA4L2, CCT4, ABT1, CHKB-DT, AC099508.1, ENSG00000176970, SORCS2, GIMAP3P, CPNE4, KCNQ2, LRP10, KRT14, ENSG00000254553, TXNL4A, EMILIN2, GCAT, AP000355.1, GOLIM4, SF3B5, CCDC62, GDPD3,
DYNC1I2, B9D2, TAF6, FYN, SLC7A7, GPR161, ASH2L, RHBDL1, PHF6, AL160006.1, SETD5, MYO7A, MYD88, NTMT1, SH3BP5-AS1, RBM38, ABCC10, RN7SKP64, ETFA, MAMDC4, AL451069.2, MTA3P1, ENSG00000258777, IRAK1BP1, ARHGEF10L,
SAPCD2, ENSG00000256646, CRY1, RARA-AS1, ZUP1, POLR2J4, B3GALT1-AS1, VAX2, ENSG00000258531, KCNK12, RAN, ANLN, ZNF395, BBS9, ENSG00000186854, RAB25, NSUN2, RNU6-826P, FSHR, ENSG00000261029, GUSBP2, XKR9, DKK3, ENSG00000234816, NAPEPLD,
MYEF2, MCUB, PNPLA8, AC131274.1, ENSG00000218180, MROH1, AL049796.1, DUSP14, CYSTM1, UPK2, CCDC8, ENSG00000182347, RPUSD2, AL031432.3, TXNRD2, ENSG00000201628, LMAN2, CENPU, MORF4L1, ENSG00000223734, CETN3-AS1, UTP18, SH3GLB1, SMG6, AL512598.1,
GIHCG, RFPL2, DNAJC5, CHAD, SMIM19, HSP90AA1, USP3, TMPRSS13, RCAN2, RPL5P21, CSNK2A1, SLC35A3, ENSG00000237126, GNA12, CCDC180, NANS, IGLV1-40, MAP6, CLEC4D, ENSG00000276185, AZIN1, KDELR2, NMU, PSG5, ANKRD33B,
SEC61A2, TBP, AC093072.1, ENSG00000271855, RPL24P4, PSG1, CYP3A43, MIR126, ENSG00000224447, NDC1, CCDC127, DSP, PSMB6, ENSG00000283196, SLC27A6, BTBD1, MAN2B2, RNVU1-15, PACS1, CC2D1A, ENSG00000231376, AKR1B1, CCNY, DPH5-DT, PIAS2,
SNORA72, TMEM128, ENSG00000276678, TUT7, ENSG00000283367, ENSG00000280671, STX5, ARHGEF26, RAD21-AS1, SCRIB, ENSG00000270149, KRT80, BBS2, LHX4, HPCAL1, ISL2, RPL31P35, WASHC2FP, SNORD35A, CBY1, RAPGEF6, RYR3, GABARAPL1, ZNF114, ATAD2,
PAM, ENSG00000283635, LOC100652758, NOM1, AC087752.3, ENSG00000237396, COL4A2, ENSG00000213386, PLEKHH3, MDFI, TUBA3FP, ODAD3, ZNF568, NIPSNAP3B, SLC25A51, APOM, JMJD1C-AS1, ENSG00000257512, SUFU, LTBP2, ENSG00000260233, ENSG00000261886, ENSG00000282358, CFAP54, NFKBIE,
MIR550A1, TBCK, CREBL2, MED18, MIR3678, METTL21A, RN7SL784P, SSU72L6, HDIP1, RSRC2, PITX3, LNPEP, ZNF547, ENSG00000226900, CFAP263, PM20D1, FIGNL1, CCT7, CHN2, TLNRD1, CTU2, ENSG00000263620, STAT6, AC005597.1, GYG1,
KREMEN2, PAXIP1, GGT1, ENSG00000242001, ZBTB41, FOXD3-AS1, CDS1, SNX31, LINC01029, TPGS2, AC073862.1, MIR6781, CRACD, ENSG00000259247, LRP4, AFG3L1P, AACSP1, PCSK5, C12orf76, SLC39A13-AS1, ENSG00000224906, ACAD9, RPL3, FAM120C, GRN,
AANAT, FAF2, SNORD14B, CDADC1, SCML1, SNIP1, TMEM11, HSD11B1-AS1, PEX11A, CUL1, RNU6-92P, IQCC, VDAC2, AC092673.1, HLA-DMA, SRSF7, ENSG00000258569, ENSG00000278952, CLEC14A, AL034428.1, ZNF41, CTC1, CALD1, NR4A1, NUDT16L1,
APP, ZNF252P-AS1, ENSG00000225969, ENSG00000273782, LINC00536, FGG, ZFP91, PRUNE2, IPMK, TMEM220-AS1, ATP5MC2, AC090409.1, AP001972.4, ERO1B, CFTR-AS1, PRELID3A, GNAT2, CASP4, ERI2, PICSAR, ZNF414, ENSG00000255073, LIX1L-AS1, ZDHHC6, HMG20B,
HDGFL3, CLPP, SMYD4, RNU2-21P, ENSG00000232445, TBX20, ZFPM2, ENSG00000279732, ENSG00000283590, SIAH2, PRMT6, LINC00472, PGLS, SIGMAR1, ELMO2, ENSG00000223485, ENSG00000268870, IFT57, RPL18AP4, EMG1, Z95331.1, CDC26, TUT4, CELF1, OR2H1,
RND2, CENATAC, ATG9A, MCCC1, DPP9, COA6, AL354824.1, C2orf72, GALE, CLEC2D, DIAPH2, ERC2, SPRY3, ENSG00000255606, FAM222A-AS1, TYMS, AC027288.1, RAB9A, ENSG00000236963, CAMKK1, ENSG00000258665, AC004233.1, YEATS4, PNMA5, PABIR1,
PDS5B, SPEF2, C1S, MRPL1, LAMB2, U2SURP, TMED9, ENSG00000233255, RNA5SP85, ANKHD1-EIF4EBP3, SVIL-AS1, RNU6-333P, LGI4, ENSG00000222438, CDKL5, ENSG00000256594, KANTR, SLITRK1, NPHP4, ENSG00000271959, CARHSP1-DT, DST, ULK1, C7orf25, PEX14,
ENSG00000237892, ZNF542P, SHLD1, PET100, AL596094.1, AC145285.3
